GO term: FMN biosynthetic process
Species: Bos taurus
Database: Gene Ontology annotations
Description: The chemical reactions and pathways resulting in the formation of FMN, the oxidized form of flavin mononucleotide (riboflavin 5'-(dihydrogen phosphate)), which acts as a coenzyme for a number of oxidative enzymes including NADH dehydrogenase.
Identifier: GO:0009398
Synonyms: FMN anabolism; FMN biosynthesis; FMN formation; FMN synthesis
Parent terms: is a ribonucleoside monophosphate biosynthetic process; is a ribonucleotide biosynthetic process; is a flavin-containing compound biosynthetic process; is a FMN metabolic process
Aspect: biological process
Evidence codes: IBA biological aspect of ancestor; IEA electronic annotation

Genes annotated directly (1):
- RFK (riboflavin kinase): involved in, IEA; IBA
